peptidyl-dipeptidase inhibitor activity (GO:0060422)
Homo sapiens, miEAA, GO Annotations indirect mature

microRNAs (3):
- hsa-miR-1271-5p
- hsa-miR-520c-3p
- hsa-miR-219a-5p
